TIGD6 (tigger transposable element derived 6)
Homo sapiens, ChEA3 tissue library, hematopoietic

Content: genes co-expressed with the factor in samples of this tissue

Co-expressed genes (300):
HSPE1P14, RP5-1132H15.2, MTND3P16, AC007326.12, OR2G2, CYCSP40, MT3, CTD-2267D19.4, TAS2R14, ILF2P2, FMO11P, TRPV5, AC018880.1, RP11-216M21.4, RP11-81M19.1, ZNF665, RPL35AP12, RPL9P16, RP4-539M6.18, MSANTD3, RPL5P16, SLC25A51P3, CTD-2267D19.7, RP11-1079K10.1, ZNF33CP,
SIRPAP1, CRIPTOP5, C8orf34, RP11-420H19.1, KRT2, ACTG1P13, SPIRE2, RP11-1217F2.17, PEBP1P1, GPR135, NBPF15, LRRC3B, CYP4F62P, RP11-136I13.2, RP11-244H18.4, MARCHF1, CTD-2110K23.1, CYB5R5, AC025750.7, CTC-539A10.7, ZNF702P, PINLYP, P2RY6, RP11-849H4.2, ADCY10P1,
UBE2Q2P1, OR2W4P, RNF145, LINC02693, SLC5A2, AK3P4, SUGT1P3, CTA-714B7.4, RP11-213G2.3, FBXO47, RP11-118E9.1, TRAPPC2P7, KRT18P7, RP11-1299A16.1, USP9YP26, ARSH, RP11-157B13.13, RP11-157B13.3, PTGES3L, RP11-296L22.7, AC009120.8, RP4-738P15.4, C5orf52, CCDC185, KRT125P,
CCDC90B, RP11-11N6.1, PRR23B, SIGLEC27P, RP11-440J4.2, CACNG8, STAP2, CTD-2060F24.1, RP4-592A1.4, RP11-180P8.5, RP11-19H6.1, AARS1P1, PARPBP, RP11-115A15.4, RP11-235D19.2, OR6C69P, RP11-173A6.2, OR2AO1P, CYP2A13, DEFB126, RP11-204C16.4, RP4-612B15.2, C10orf120, RP11-325O24.2, RP11-632K20.8,
MARCHF8, FAM170A, DUSP5P2, TACC1P1, PSMB11, GCM2, NIM1K, SAG, RDH16, TRIM64DP, RP11-14N4.1, RP11-93H10.1, RP11-497J7.4, RP11-371E8.2, SUN5, AL590763.5, LTO1, APELA, SOCS2P2, GRAMD4P3, RP11-536C10.3, C7orf33, ACSM2B, SCRG1, TMPRSS7,
DST, F13B, FAM90A28P, AC006548.26, SLCO1A2, CTRC, DNHD1, DDX55, HMGN2P47, PCDHA9, RP11-626I20.1, EFCAB3, FOXP2, AC156455.2, AC006499.7, ZC3H12D, ADCY10, TRMT112P4, RPL5P18, RP11-355I22.8, NYAP2, NUPR1, NXNL1, DUSP21, CFAP69,
RP11-321E2.2, TAF6L, CHAF1B, FRK, IGHVIII-20-2, SPG7, HSD17B2, MLANA, TPT1P2, FBXO27, NANOGNBP2, PEX26, ZNF571, OR4L1, RP11-548K12.1, FLRT2, SLC35E3, AC006483.5, HYAL4, KRT18P55, DRD5P2, PICK1, BAIAP2L1, SIM1, C2orf81,
AC005086.3, RP11-111M22.2, ABCC3, SELENOV, PTPRB, LRRC34P1, DUXAP9, CYP3A5, RPL23AP80, GSDMA, RP11-153I24.5, CTD-2245F17.3, PNLIPP1, RPS6KL1, IFNA14, NSG1, MASP2, EXOSC10, GEMIN6, CATSPERG, SLC16A4, IGHVII-30-43, LRRC57, FAM228B, PEX13,
ZNF320, TEX13C, ACOXL, HHAT, SHROOM3, CHKA, CFAP54, SLC3A1, KIAA2012, UGT2B29P, ARK2C, NHSL1, CSPG4P12, AGBL2, SBSPON, PMS1, RP11-435O11.5, ADAMTSL3, DAPK2, KRT20, RCC2P6, UNC5D, FBXO48, RP11-967K21.2, IL10,
NSRP1, PRELID3BP3, SLC14A2, AP4S1, ARL10, CCDC144CP, OR6C68, AC011043.2, AC011841.1, COX17P1, SYTL2, TMEM212, FGF13, TRAV8-6, BICRA, CHST12, ZNF70, NEXMIF, MIX23P2, RP11-471N19.1, MYH13, FKBP1AP2, C4orf36, AC000367.1, RASEF,
PHLDB1, ARMC5, RP11-149P14.1, RASGRF1, CCDC30, TMEM192, ZNF429, LIPK, FAR2P4, RP11-17M15.4, VDAC1P8, CYP4F8, KRTAP7-1, SERPINB11, PIF1, PATE4, FSCB, PTPN3, ETFBKMT, UNGP1, SBK1, FAM3A, SERPINA5, MYO15A, AACS,
OR4A13P, DET1, EVI5L, TRBV6-2, TECTB, LIPG, AC144838.2, ZNF471, ZMAT4, SHANK1, CNN2P8, TMEM266, PIGP, KIAA1328, WDPCP, EFCAB5, IL1RAP, ZNF396, MYH11, SOX13, RAD51D, SKINT1L, KCNK4, SSTR2, BCL7C
